Relations of Homo sapiens MT-CYB in curated interaction databases, through Pathway Commons

MT-CYB interacts with BORCS6 (BioGRID) [PMID 33961781]; CCR6 (BioGRID) [PMID 33961781]; CLDND1 (IntAct/BioGRID) [PMID 28514442, 33961781]; CYC1 (BioGRID) [PMID 26344197]; KDSR (BioGRID) [PMID 33961781]; KRAS (IntAct/BioGRID) [PMID 25640309]; MRPL18 (BioGRID) [PMID 33961781]; MRPL50 (IntAct/BioGRID) [PMID 28514442, 33961781]; MVP (BioGRID) [PMID 21988832]; NDUFA9 (IntAct/BioGRID) [PMID 24344204]; PTGES2 (BioGRID) [PMID 33961781]; UQCR10 (BioGRID) [PMID 33961781]; UQCRB (IntAct/BioGRID) [PMID 26186194, 28514442, 33961781]; UQCRC2 (BioGRID) [PMID 33961781]; UQCRFS1 (BioGRID) [PMID 26344197, 33961781]; UQCRH (IntAct/BioGRID) [PMID 28514442, 33961781]; UQCRQ (IntAct/BioGRID) [PMID 28514442, 33961781].
MT-CYB is affected by Fe2S2 iron-sulfur cluster (IntAct) [PMID 10066163, 14681455, 16937356, 28844695].
MT-CYB is in a complex with CYC1 (IntAct) [PMID 10066163, 14681455, 16937356, 28844695]; UQCR10 (IntAct) [PMID 10066163, 14681455, 16937356, 28844695]; UQCR11 (IntAct) [PMID 10066163, 14681455, 16937356, 28844695]; UQCRB (IntAct) [PMID 10066163, 14681455, 16937356, 28844695]; UQCRC1 (IntAct) [PMID 10066163, 14681455, 16937356, 28844695]; UQCRC2 (IntAct) [PMID 10066163, 14681455, 16937356, 28844695]; UQCRH (IntAct) [PMID 10066163, 14681455, 16937356, 28844695]; UQCRQ (IntAct) [PMID 10066163, 14681455, 16937356, 28844695].